# RAG2 (recombination activating 2)

Organism: Homo sapiens
Source: ChIP-Atlas target genes
Method: ChIP-seq peaks within 1 kb of the transcription start site, averaged over public experiments; at most 1,000 genes are listed

Genes ranked by mean peak score (1000):
SAR1B, TSR3, GNPTG, TBL3, STARD3, ZNF770, POLR2C, SLC39A13, TIMM22, POMT1, PCGF1, LHPP, MRPL21, IGHMBP2, TOR1A, SUMF1, MRPL44, CHMP3, ZFPL1, CDCA5, MRPL4, DNAJC28, VPS4A, ZNF713, VPS33A,
TSPAN10, NPLOC4, TSN, SNAPC5, SRP19, USP30, SUMF2, PLGRKT, CATSPERE, GOLGA3, S100A13, POLR3F, DZANK1, CHTOP, STOML2, SERF1B, SERF1A, FBXO21, TRIP4, TEFM, MTG1, DRG2, MRPS31, UGGT1, ATG7,
STAMBP, NUDC, MTBP, MRPL13, MRTO4, EMC1, PEX7, SPACA9, AK8, DUS2, DDX28, PROSER3, HSPB6, USP19, MANBAL, NCKIPSD, MTRES1, RFC1, RFC5, BIN3, LSM2, POLR2J2, TMEM41A, DUS1L, TSPAN4,
POLR2L, ATF7-NPFF, ATF7, FAM227B, DTWD1, NMNAT1, LZIC, ADPRS, SF3A1, CCDC157, BORCS5, TRDMT1, POLR2J3, ZNF395, DPH7, TMEM68, TGS1, AGL, PCCB, CAMTA2, ZFP14, RNF141, KDM8, RNF6, TSFM,
NDUFA10, MESD, MED9, RPS23, DTX2, ATP6AP1L, SLC37A3, DYNLT1, AFG1L, MRPS35, TMEM39B, MPZL3, CCDC57, C18orf32, PCBP2, RPRD1A, TXNDC15, TMBIM4, TATDN3, NSL1, GNE, CAPZA2, MED16, RAD18, BORCS7,
METTL14, PPIL2, NR1H3, ACP2, ZNF414, DAZAP2, UBE2D1, NDUFB7, HEXD, TMX1, SENP5, TOR1B, THOC3, SNRNP35, TMEM167B, PIGBOS1, PIGB, CLDND1, TSG101, TRIT1, PARL, MRPL42, PYGO2, LOC101928120, NECAP2,
CZIB, RINT1, RANBP6, TOP3B, NME1-NME2, NME1, VPS16, PCED1A, GTF3C3, SPNS1, SECISBP2, HASPIN, SUPT7L, SLC4A1AP, IPO13, SDHAF4, TRMT61B, TACO1, CWC25, ZDHHC4, SEL1L, FRA10AC1, ZNF586, MRPL27, MICU2,
EME1, CYB5R4, RBM25, STX18, COX19, PIGH, MRPS15, YKT6, PITHD1, NDUFS2, NUDT15, APC, RHBDD2, ATXN7L2, NDUFAB1, SRR, SMG6, PSMB2, ZNF721, TTC4, PIGG, CRY2, ZNG1E, ZNG1C, AKIRIN1,
VPS28, TMEM242, OCEL1, C2orf42, PLAA, IFT74, HACE1, ATG5, TRMT44, SEC13, NXF1, ZBED8L, ACOX3, ALG14, NOL10, FECH, VAMP4, NDUFAF1, CMTR1, THUMPD1, ACTR8, SMN2, SMN1, SLC25A16, PDCD6IP,
COX7C, ARL6IP1, NMI, DYNLT2, PTOV1, PLEKHB2, ERMARD, B3GALT4, CACTIN, GTPBP10, CAPNS1, TM2D1, PET117, KIDINS220, KAT14, ZBTB48, HSBP1, ERCC3, PXK, SLC46A3, VWA8, PPP2R3B, SURF6, SGO2, TSLIG2,
RANBP2, LRRC59, GINS3, UBXN2B, STARD10, PTS, PSRC1, NUB1, LSM6, AAR2, CBX1, TAMM41, NDC80, METTL4, SMARCD2, LRRC57, HAUS2, BUD13, MST1, HMGCL, CSNK1G3, ZFP1, YBEY, PRPF8, MFN2,
MCM3AP, EIF2D, TMEM222, SNRPD1, KLHL12, BRF2, TSEN15, SNRNP70, NPRL2, CYB561D2, NSUN6, FKTN, CDK5RAP1, ARL5B, SLC35A3, RHNO1, NFYC, GPHRB, FOXM1, PPP2CB, POGZ, KANSL2, GALT, RPTOR, PSMD12,
PGS1, DHRS12, RLIG1, ZC3H18, PLPBP, MIEN1, COPS8, MED23, FLCN, UBE2V2, PRDX3, LRRC37A3, RGPD8, RGPD6, RGPD5, STMP1, MKS1, SUPV3L1, ANAPC15, NUDT1, MRM2, MAD2L2, FITM2, FANCD2, ATP5IF1,
ZSCAN25, WIZ, ARB2A, CTSO, SLC30A6, EXOC1, CSTF1, AURKA, SIRT6, CYB561D1, ANKRD24, ALDH5A1, WASHC2A, GTF3C6, EXOC2, CLTC, TNIP2, SNAPIN, RAD23A, MIOS, LSM11, LAMP1, GCA, ZNG1F, YIPF5,
SVBP, MRM3, KCTD16, GLOD4, EXOSC9, ERMAP, PAIP2, AP5S1, TTC23L, MORN2, MLF2, LTN1, DHX57, SETD4, NT5C, KIF15, KIAA1143, IDH3B, CYREN, CTBS, DGAT1, CHCHD3, ZNF384, WASHC2C, SERINC3,
PSTK, EXO1, AKT2, MAP10, BBS2, TMF1, TMEM71, PHF20L1, ASPSCR1, PSMD3, OGDH, MAPK1IP1L, COPB1, BNIP1, ZSCAN21, PSMG4, POLR3A, MMAA, JRK, SPMIP4, TARDBP, NUDT9, DMAP1, LYSET, SGK3,
POLR1F, MOAP1, BLOC1S1, RPAP2, GLMN, TMEM208, FBXL9P, ARPC1A, PSMD6, MRPL1, GLE1, ZNF326, PSAP, ZNF813, NUF2, CUEDC2, THOC1, NDST2, KXD1, UBLCP1, PPP1R15A, NUP214, GBF1, CCT2, PNPLA8,
PKIA, PACC1, MAP2K2, ZCCHC9, MRPL33, NBN, GLYCTK, SLC25A51, ICE2, ZMIZ2, TSPAN3, TMEM260, MON1A, COX14, ZNG1A, GPAM, ANKRD39, XPA, MORC2, MFF, GPR107, ZNG1B, ZNF805, SMIM20, GSTO2,
EFTUD2, DNAAF19, CAAP1, ATAT1, IFT70A, TP53I3, NDUFS7, N4BP1, SLC35B2, FBXW2, LSM5, ERICH1, RPAP3, MRPS5, SIRAL2, TSNAX, RPS27, ROM1, FOXJ3, EML3, ADCK1, IFNGR1, DNAJC11, ACTR10, YTHDC1,
ARHGAP19, ASCC3, RAB11FIP1, GPR108, DIS3L2, ZKSCAN1, WDR36, SPCS1, RABIF, PITRM1, PIGC, KPTN, GLT8D1, DCBLD2, COG6, TOR2A, SLC35B3, PAF1, ZNF22, NOL12, SLC35F6, NOL8, MRPS24, DOHH, COMMD1,
CENPP, CDK8, CCT4, ZNF589, SLC36A1, SERF2, XTBD1, STK38, PYURF, PPME1, PIGY, MAPKAPK5, HERC3, C2CD3, ARMC9, WDR45B, STAT1, SPCS3, ABCC5, IFT56, ACAD9, TRNT1, SELENOT, SCAMP2, THUMPD3,
SSNA1, MLST8, CTR9, CCDC91, ANAPC2, PTPN1, GMNN, CPLANE1, BET1, THUMPD2, SNX19, FBXO34, TVP23B, MAPRE1, HEXA, CIRBP, VCPKMT, USP16, TRIAP1, SUPT20H, MRPL58, CEP162, INTS15, DCTN1, ATG4C,
ZSCAN5A, VAV1, SPOUT1, PDHB, MTCH2, ACBD3, ZNF547, TRAPPC2B, ORC2, MTPN, MRPS14, LUZP6, DNAL4, C5orf24, RWDD3, BAX, ZNF614, TECR, RERE, DYNC2I2, DNAJB1, CNOT4, ZNF653, SPTY2D1, SMARCAL1,
DDX19A, ZNF346, NDUFS3, LAMTOR1, KBTBD4, CRLF3, SLC30A5, MCAT, LYRM4, FARS2, DYM, COIL, CLN5, ASB6, ZDHHC20, VHL, FAABTP, SEC22C, PARK7, NKTR, ANKRD54, TMEM101, LOC100287896, LIPT2, HINT3,
ZNF574, CEP192, ZNF337, RPN2, MROH8, EFR3A, ARMH3, RNF20, POLM, ESD, CREM, WDR59, TUT7, TMEM175, RNH1, PSMD7, GAK, CXCL3, CNIH1, CDIPT, SEC22B, HPS3, EAPP, CDC27, CD274,
RAB21, PHAX, PELP1, CCDC97, ATXN7L3B, ARL5A, ARL2BP, UQCR11, GCFC2, FAM133B, EDC4, STAU1, PRMT3, NCOA4, IMMP1L, ELP4, DDX27, BCKDK, SMIM10L1, RNASEH2C, RAB18, PRH1-TAS2R14, MIA3, LMTK2, GET1-SH3BGR,
GET1, DENND6A, TIFA, DCAF8, ATXN3, OVCA2, RPS7, RFC2, KCTD18, FAM174A, ZNF875, ZNF408, INO80C, CNOT10, ARHGAP1, AMDHD2, SNRPF, NAA20, C8orf76, AGA, TOE1, PYCR2, MUTYH, KLHL18, KIF9,
FOCAD, TMED9, RXYLT1, NMT1, DCAKD, SPECC1L, RNASEH1, RIT1, OSER1, ALAD, RIF1, NR1H2, DNAJB12, AP2M1, AARS2, TOMM20, LGALS8, ERCC4, DCAF10, COX5B, WASF2, RBM18, MTHFD2L, MRRF, DIABLO,
CIAO2B, CES2, ANAPC5, TIGD6, KDM5A, HMGXB3, CCDC77, RSAD1, RFXANK, GOSR1, DTWD2, BORCS8, PI4KB, LIMK2, TARS3, POP5, NDUFC2-KCTD14, NDUFC2, LEO1, FAM91A1, ERCC5, RFC4, LDAH, CCDC138, TMSB10,
SSRP1, SRSF11, PRCC, LRRC40, DPP8, CCNDBP1, HAT1, DIMT1, CHURC1-FNTB, CHURC1, BLM, ZBTB34, SSR3, SPAG16, NAT10, NABP1, FCSK, EBAG9, COQ10A, CCDC88A, TWNK, MSH3, MRPL43, DHFR, VPS72,
SHC1, RMDN1, CPT2, CKS1B, RWDD1, MTMR2, MRPL38, IFT27, HM13, DNMBP, SPATA33, SIKE1, RAB30, ITGB1BP1, CPSF3, ANKAR, UBOX5, FASTKD5, DNAJC19, DCPS, MRPL39, NEDD4, ARHGAP33, ZNF776, FYRD1,
BOD1L1, SARAF, IGF2R, TAP2, MKLN1, INO80, DGKH, CSTF2T, BRPF1, AP3S2, SKIC8, TRMU, SLC35A5, RFT1, MAP3K7, LRRFIP2, C6orf89, ATG3, ZNF518A, PSMF1, MOCS2, KLHL32, C8orf33, ZC3H3, UFC1,
TRRAP, TIA1, KIF13B, CASC3, ATG16L1, ABCC10, ZW10, UBB, TDRD7, TASP1, PSMD8, EIF4ENIF1, JAGN1, THG1L, PTPRA, HUS1, EXOSC3, CYTH1, CLYBL, CEP85, BACH1, TEX22, SNX2, RTRAF, PPIG,
MRPS17, FEZ2, ZMAT1, PPA2, POLR2J, NCBP3, ADK, PRPF6, PGAP3, NUS1, ERBB2, CSRNP2, ZNF548, VPS54, PPIL1, MON2, GOSR2, EIF2S2, CDAN1, SUB1, STYX, RRP7A, NELFA, MAGOH, HMCES,
EIF2AK1, YEATS2, RAD52, IMPA1, ZFYVE1, XPO5, POLH, LRPPRC, LMAN2, CRBN, COMMD10, ATP6V0A2, AK3, STAM2, SMYD3, SHQ1, RC3H1, MRPL16, KLHL8, CLASRP, SIRT7, PLA2G12A, PCGF6, HEATR1, CHUK,
CALR, B2M, ZNF430, RTTN, KIF1B, COX6C, COA8, BAG5, PRMT2, CDKN3, ATP5F1A, AP1M1, ZNF862, ZFAND2B, TAF13, SRD5A3, SEPHS2, PON2, MYL12B, MRPL10, METTL18, LRRC46, KANSL3, FIRRM, ATR,
ZNF746, SRPRA, SDHAF1, PINX1, CUL5, CCDC174, ZNF671, TAF1B, MDN1, EXOC4, ERN1, EEF1AKMT2, CHEK1, TMEM250, RNF114, RNF10, MAD1L1, ITM2B, WDR70, GHITM, GTF2B, C17orf75, ZNF605, VPS39, TSC1,
TBC1D2B, SFT2D2, R3HCC1L, KIFC1, GFI1B, COX7A2L, B4GALT3, TFRC, PAG1, NF2, LYPLAL1, IMP3, HEXIM2, ZSCAN30, TRAF6, RAG1, DNAJC24, DDX46, DCDC1, CDC42, ATAD5, TMEM9B, TAS1R1, STIMATE-MUSTN1, STIMATE,
POMZP3, NOL9, KBTBD7, GAPVD1, C14orf119, ACIN1, SNX29, SGF29, RPS27A, MARCHF8, FBXW11, CLHC1, CCDC107, WFDC3, SRRD, NTPCR, HPS4, DNTTIP1, ZNF18, VPS29, USE1, RAD9B, HINFP, BRAP, BLOC1S6,
ACAD10, THAP1, RALGAPA2, LAMTOR5, HIBADH, CARNMT1, ANO10, ABHD5, USP8, STARD3NL, SNRPC, GPATCH1, GARS1, DCAF1, DBR1, CAMLG, ARL6, UBA5, SNRPB2, LCMT2, KMT5B, HEXB, FDXACB1, FBXO4, DNAJC15
